PD229070
Homo sapiens, Probes & Drugs

Targets (5):
- THRB (thyroid hormone receptor beta): biochemical pActivity 4.5
- POLB (DNA polymerase beta): biochemical pActivity 4.85
- TDP1 (tyrosyl-DNA phosphodiesterase 1): biochemical pActivity 4.4
- MAPT (microtubule associated protein tau): biochemical pActivity 5.75
- TP53 (tumor protein p53): biochemical pActivity 4.9
